Set: SLC25A22
Species: Homo sapiens
Database: Harmonizome dataset Pathway Commons Protein-Protein Interactions
Description: solute carrier family 25 (mitochondrial carrier: glutamate), member 22. This gene encodes a mitochondrial glutamate carrier. Mutations in this gene are associated with early infantile epileptic encephalopathy. Multiple alternatively spliced variants, encoding the same protein, have been identified.[provided by RefSeq, Jul 2010] (NCBI Entrez Gene Database, 79751)
Link: http://www.ncbi.nlm.nih.gov/gene/79751
Set type: interacting protein
Association: protein-protein associations from low-throughput or high-throughput protein-protein interaction data
Measurement: association by data aggregation

Genes (459):
RPS18 TUBA1A PGM3 TOR1AIP1 USP7 DIS3 RPN1 AGO4 DNAJA1 DNAJB1 EIF3H FLNC LRRK2 RPS4Y1 RPL27A TRAFD1 EEF1G RPS7 IGF2BP1 SLC25A1 WDR77 MYO1B XPO1 RBM39 TOMM22
SLC3A2 PCBP2 RUVBL2 STAT3 SDF2L1 RPL24 WASF1 AKAP8L WASF2 IPO5 IGKC CLN3 SAMHD1 SNRPD2 HSPH1 RFC3 RHBDD2 ATP5PO RPS14 VCP TUBB4A HNRNPF TELO2 EEF2 CLN6
CCT5 AIFM1 SLC25A4 RPL8 CANX LDHAL6A CCT6A ALDH8A1 MCM3 CFL1 RAB7A RPS19 CCDC85C PYCR1 LYPLAL1 TSC22D1 XRCC6 PPP2R5E CCT2 EIF3I RPL14 IARS1 EFTUD2 ACTA1 MARS1
KHSRP H2AC4 MAGED1 ATP1A1 SDHA RPL12 PSMC2 UBE3C TUBB4B SMN2 SDF4 DHX16 TMEM33 PSMC6 CAMK2G VIM COX15 TNRC6A TRIP13 RPS25 GATAD2A EPRS1 OSGEP RPL11 MOGS
SCO2 RPS5 THOC1 TUBB6 RPL27 MYL1 SF3B2 SMC4 ATP5F1C ACLY NUP133 SMAP1 GCN1 PKM DDX6 LBR TRMT61A STT3A HNRNPH1 ARF4 ESYT2 RPS8 EMD HADHA NOMO2
MSH5 CUL3 HNRNPR PHB2 GANAB HSPBP1 PPP6R3 MYL6 LAS1L HSPA1B ABCD3 PSMD13 TUBA1C HACD3 MDC1 SLC39A7 POLR2H WDR6 TCP1 FKBP8 NUP107 CYB5R3 SLFN5 MSH2 RCN2
RPS9 GTF3C1 RPL5 SNRPF MTA1 RPL23 STIP1 SPTLC1 PPP6C GTF2I MTA2 DDB1 H2AC19 TUBA1B AP1G1 AGO2 NDUFB4 TMED10 JAK1 PTS RPL10A ADRM1 IRS4 TUBB3 PRKDC
PPP2R5C LAGE3 TTC4 SLC25A33 H2BC3 VPS4A RPS3 DNAJB11 CYFIP1 PFKP RPL23A TUBB2B RIF1 PABPC1 ATG7 THOC2 LZTR1 PPP2CA MYO1C SSR3 GTF3C6 HNRNPM SLC2A1 STAT2 MAGED2
DDOST ECPAS GTF3C5 COPE ACTB DBT RPS15A ABCE1 COPB1 SDHB AP2M1 YME1L1 MAT2A HSPA4L ALG1 TUFM LDHA TIMM23 TRAP1 SLC25A19 PRPF6 HAX1 MGME1 AUP1 CASP4
SLC25A5 MICOS13 CLPX UBC RPS10P5 SEC61A1 PABPC4 DARS1 GCDH CALML5 DPM1 RPS27 DDX3X NDUFA8 PELO TUBB MYCBP TMPO KPNB1 ATP5ME CDC42EP1 RPL31 TIMMDC1 KPNA2 ELOC
NCLN IPO8 RPS20 AP1G2 FOXK2 XPO5 ACTR1B HSPA8 EEF1A1 RAB1B SIGMAR1 COQ8A SLC1A5 TRIM28 HELLS HSP90AA1 RPS16 NUP93 ERP44 PSMD3 SMC3 IQGAP2 SEC61B MTHFD2 PRPF8
HIGD1A GTF3C3 TRIM21 CNP HEATR1 MAD2L1 TIMM50 RUVBL1 GALK1 SUCLA2 UNC45A CCT4 FAR1 WDR45 QPCTL CLPP SLC25A6 DIAPH1 NAT1 BSG PGRMC1 SSR4 CYC1 PTGES3 HYOU1
RPS2 PTCD3 SLC25A11 MLF2 YWHAE IGHA1 LARS1 CCT3 CAD NPEPPS GEMIN4 NUP205 IFIH1 FANCI YBX1 RPLP1 SEC61A2 ACSL5 S100A11 SLC25A13 PSMD6 RPL7 ATP5MK POLDIP2 SFXN1
RPS11 RPLP0 RPS23 CDK2 TIMM13 EIF3B ATG2A SSR1 RARS1 TOMM70 RPS26 NTPCR RPL19 KIF2A LDHB LRRC47 VDAC2 STAT1 HSP90AB1 RPL3 NUP160 RPL38 HSD17B12 FLNA EIF4B
ATP5F1A PRDX1 XPOT SLC25A12 COXFA4 MYO1D DNAJA4 UBE2S SSBP1 CDIPT OSBPL8 RPL18 PHB1 COX6C DPM3 IQGAP3 RBM10 PYGB RPL6 RBBP7 PSMD5 TP53 WRAP73 HNRNPH3 SLC16A1
RPN2 FBXO6 RPL21 SLC25A10 SFXN4 CHD4 ATXN10 CKAP5 SENP3 RPL35 PI4KA BAG2 SLC25A21 HSPB1 RPL13 FOXK1 ASPH PRMT5 HNRNPC TECR MAIP1 RNF2 AFG3L2 RPS12 TUBG1
HUWE1 WDR5 MBD3 PCNA HSPA5 CLN5 SF3B3 DDX5 HK1 CLPB IMMT LETM1 SRPRB IMPDH2 FARSA AURKB SLC7A5 AGK VDAC1 POLD1 EIF3L TARS2 FAF2 GLUD1 RO60
IRAK1 RACK1 HSPA4 PTGS2 SLC25A3 SEC22B STUB1 DNAJA2 PSMD2 CEPT1 KDELR2 COPA PSMC5 PGAM5 GNAI3 AGO3 ACOT8 ATP5MF ATP2A2 CCDC47 RPS3A CYFIP2 AP3B1 ACTG1 IPO7
NUCLEOLIN RPL29 DDX20 CUL4A COPG2 TNFRSF14 MMS19 BAG5 TNRC6B
